# RAF/MAP kinase cascade

Organism: Homo sapiens
Source: Harmonizome dataset Reactome Pathways 2024
Set type: pathway
Association: protein-pathway associations from curated pathways
Measurement: association by literature curation

Genes (264):
PTPRA, MAPK3, DUSP1, IL3, GRB2, KRAS, RASAL3, PDGFB, PSMB3, ERBB2, PIK3CB, FGF19, ARRB2, NEFL, GFRA4, GRIN2D, BTC, EPGN, PIK3R1, ERBB4, RALGDS, PEA15, PSMD11, DUSP4, KSR1,
SPTBN2, SPTBN5, PPP2R5A, FGF23, NRTN, SYNGAP1, ABHD17B, CAMK2G, IL2, PSMB5, TGFA, PTPN3, JAK3, UBB, VWF, NCAM1, PSMC3, FGFR3, PSMA6, PPP2R5E, NRAS, RASGRP1, PTPN7, PDGFRB, JAK2,
IRS2, PAQR3, FGF20, PSMD1, FGF4, GOLGA7, PPP2CA, PSMB2, USP17L2, ITGA2B, FYN, RASGRF2, APBB1IP, PSMC4, PIK3R2, LAMTOR2, RASGEF1A, MAPK12, PPP2R1A, SEM1, DUSP16, RBX1, MRAS, PHB1, SPRED3,
KL, DLG4, RAP1B, YWHAB, FGF18, SPTAN1, PSMD8, DUSP7, PPP2R5C, PSMD14, DUSP2, VCL, PRKCQ, SHC3, RASAL1, KBTBD7, FGF8, FGF1, IQGAP1, LAMTOR3, FGFR2, RGL2, GFRA1, FGF10, FGF2,
PSMA5, PSPN, IL2RB, DAB2IP, IL2RA, DLG1, PSMA4, FGF22, FGF5, RASAL2, PSMD3, ABHD17C, GDNF, LRRC7, PSMC1, NF1, PSMD13, MAP2K2, RASA3, PSMB7, EGFR, FGB, SHC2, NRG2, FGF3,
LAT, BRAF, IL17RD, PPP2R5D, RGL3, IL2RG, PPP2R5B, PSMD12, PSMC2, JAK1, GRIN1, FGF17, CAMK2B, PDGFRA, FGF9, NRG4, KSR2, ADRM1, LYPLA1, DUSP10, CALM1, FRS2, PTK2, FLT3LG, PIK3CA,
ACTG1, PSMD7, ARTN, EGF, FN1, KITLG, FGA, PSMB6, SPTBN4, ARAF, PDGFA, SHOC2, NRG1, IL5, HGF, PSMA7, RASA1, BCL2L1, SRC, FGF6, RANBP9, IL3RA, PSMA1, ACTN2, HRAS,
SPRED1, GFRA2, MAP3K11, SHC1, PPP5C, RGL1, CAMK2A, FNTB, PSMC6, KLB, SPTBN1, RAF1, MAPK1, ARRB1, CSF2RA, FGF7, RASGRP3, PRKG2, UBA52, MARK3, GRIN2B, IRS1, CNKSR2, PSMA3, TLN1,
FGFR1, PSMC5, FLT3, NRG3, RASA2, DLG2, PSMA2, RCE1, PPP1CB, ARL2, RPS27A, ICMT, CUL3, EREG, SPRED2, DUSP8, PSMB1, MET, PPP2CB, PDE6D, PPP2R1B, ERBB3, SPTA1, DUSP9, RAP1A,
ITGB3, FGF16, SPTB, RASA4, IL5RA, RET, DUSP6, ANGPT1, RASGRP4, CNKSR1, DLG3, TEK, RAPGEF2, GFRA3, FNTA, CAMK2D, CSK, ABHD17A, FGG, WDR83, CSF2RB, PSMD2, PEBP1, DUSP5, PSMB4,
AREG, PPP1CC, ZDHHC9, UBC, KIT, RASGRF1, FGFR4, SOS1, MAP2K1, PSMD6, HBEGF, FRS3, BRAP, ACTB

Link: https://reactome.org/PathwayBrowser/#/R-HSA-5673001
